Organism: Aspergillus nidulans FGSC A4
Source: Gene Ontology annotations
Aspect: molecular function
Evidence codes: IBA biological aspect of ancestor; IEA electronic annotation; ISS sequence or structural similarity

Genes annotated directly (2):
- ANIA_05999: enables, IBA; IEA
- pyrABCN: enables, IEA; ISS

GO term: carbamoyl-phosphate synthase (ammonia) activity
Catalysis of the reaction: 2 ATP + hydrogencarbonate + NH4+ = 2 ADP + carbamoyl phosphate + 2 H+ + phosphate.
Identifier: GO:0004087
Synonyms: carbamoyl phosphate synthase (ammonia) activity
Parent terms: is a ligase activity, forming carbon-nitrogen bonds
